Organism: Xenopus tropicalis
Source: Gene Ontology annotations
Aspect: biological process
Evidence codes: IEA electronic annotation

Genes annotated directly (1):
- opn3 (opsin 3): acts upstream of or within, IEA

GO term: response to blue light
Any process that results in a change in state or activity of a cell or an organism (in terms of movement, secretion, enzyme production, gene expression, etc.) as a result of a blue light stimulus. Blue light is electromagnetic radiation with a wavelength of between 440 and 500nm.
Identifier: GO:0009637
Synonyms: blue light response; blue-light response; response to blue light stimulus
Parent terms: is a response to light stimulus
